Phenotype: enlarged interparietal bone
Species: Mus musculus
Database: Mouse Genome Informatics, Mammalian Phenotype annotations of single-gene genotypes
Description: increased size of the bone of the cranium that lies above and anterior to the occipital bone in some mammals
Identifier: MP:0004386
Synonyms: increased interparietal bone size
Parent terms: is a abnormal interparietal bone morphology

Genes whose perturbation gives this phenotype (7):
- Npr2 (natriuretic peptide receptor 2): Npr2<slw>/Npr2<slw> PMID:17728275
- Dnmt3b (DNA methyltransferase 3B): Dnmt3b<tm1.1Ics>/Dnmt3b<tm2.1Ics> PMID:20439742
- Twist1 (twist basic helix-loop-helix transcription factor 1): Twist1<tm1Bhr>/Twist1<+> PMID:8988167
- Cacna1s (calcium channel, voltage-dependent, L type, alpha 1S subunit): Cacna1s<mdg>/Cacna1s<mdg> PMID:14300095
- Nell1 (NEL-like 1): Nell1<l7R6-6R>/Nell1<l7R6-6R> PMID:16537572
- Fgfr3 (fibroblast growth factor receptor 3): Fgfr3<tm1.1Aomw>/Fgfr3<+> PMID:19086028
- Spry2 (sprouty RTK signaling antagonist 2): Spry2<tm1.1Mrt>/Spry2<tm1.1Mrt> PMID:34423857
